benign familial neonatal epilepsy
Rattus norvegicus, Rat Genome Database disease ontology annotations

Identifier: DOID:14777
Synonyms: benign familial neonatal convulsions; benign familial neonatal infantile seizures; benign familial neonatal seizures; familial neonatal seizures
Parent terms: is a neonatal period electroclinical syndrome
Child terms with annotated genes: Benign Familial Neonatal Seizures, 1 (4); Benign Familial Neonatal Seizures, 2 (2)
Evidence codes: ISO sequence orthology

Genes annotated directly (2):
- Kcnq3 (potassium voltage-gated channel subfamily Q member 3): ISO from ClinVar PMID:16883520
- Scn2a (sodium voltage-gated channel alpha subunit 2): ISO from ClinVar PMID:11371648; ISO from ClinVar PMID:15048894

Further genes annotated to more specific terms (3):
Nexmif Atp1a3 Kcnq2
